Organism: Canis lupus familiaris
Source: Gene Ontology annotations
Aspect: biological process
Evidence codes: IBA biological aspect of ancestor; IEA electronic annotation

Genes annotated directly (4):
- RPUSD2 (RNA pseudouridine synthase domain containing 2): involved in, IEA
- RPUSD3 (RNA pseudouridine synthase D3): involved in, IEA
- RPUSD4 (RNA pseudouridine synthase D4): involved in, IEA
- PUSL1 (pseudouridine synthase like 1): involved in, IBA

Genes annotated directly: involved in, IBA; IEA (5):
PUS3 DKC1 PUS1 TRUB2 TRUB1

GO term: mRNA pseudouridine synthesis
The intramolecular conversion of uridine to pseudouridine in an mRNA molecule.
Identifier: GO:1990481
Synonyms: mRNA pseudouridylation
Parent terms: is a pseudouridine synthesis; is a mRNA modification
